Organism: Homo sapiens
Source: Human Protein Atlas

Genes (53):
ANO1, ANO2, ANO6, BEST1, BEST2, BEST3, BEST4, CFTR, CLCC1, CLCN1, CLCN2, CLCNKA, CLCNKB, CLDN17, CLDN4, CLIC1, CLIC2, CLIC3, CLIC4, CLIC5, CLIC6, GABRA1, GABRA2, GABRA3, GABRA4,
GABRA5, GABRA6, GABRB1, GABRB2, GABRB3, GABRD, GABRE, GABRG1, GABRG2, GABRG3, GABRP, GABRQ, GABRR1, GABRR2, GABRR3, GLRA1, GLRA2, GLRA3, GLRB, MFSD8, PACC1, SLC17A6, SLC17A7, SLC17A8, SLC26A6,
TTYH1, TTYH2, TTYH3

Gene class: Chloride channel
